Set: Regulation of Glucan Biosynthetic Process (GO:0010962)
Species: Homo sapiens
Database: Enrichr library GO Biological Process 2026
Set type: genes annotated to a Gene Ontology biological process
Resource: http://www.geneontology.org/

Genes (9):
AKT1, INPP5K, PPP1R3A, PPP1R3B, PPP1R3C, PPP1R3D, PPP1R3E, PPP1R3F, PPP1R3G
